# MCM4

Organism: Homo sapiens
Source: Harmonizome dataset NURSA Protein-Protein Interactions
Set type: interacting protein
Association: protein-protein associations by co-occurrence of proteins in complexes recovered using IP-MS
Measurement: protein complex by immuno-precipitation followed by mass spectrometry

minichromosome maintenance complex component 4. The protein encoded by this gene is one of the highly conserved mini-chromosome maintenance proteins (MCM) that are essential for the initiation of eukaryotic genome replication. The hexameric protein complex formed by MCM proteins is a key component of the pre-replication complex (pre_RC) and may be involved in the formation of replication forks and in the recruitment of other DNA replication related proteins. The MCM complex consisting of this protein and MCM2, 6 and 7 proteins possesses DNA helicase activity, and may act as a DNA unwinding enzyme. The phosphorylation of this protein by CDC2 kinase reduces the DNA helicase activity and chromatin binding of the MCM complex. This gene is mapped to a region on the chromosome 8 head-to-head next to the PRKDC/DNA-PK, a DNA-activated protein kinase involved in the repair of DNA double-strand breaks. Alternatively spliced transcript variants encoding the same protein have been reported. [provided by RefSeq, Jul 2008] (NCBI Entrez Gene Database, 4173)

Genes (5):
MCM6, MCM2, MCM7, MCM3, MCM5

Link: http://www.ncbi.nlm.nih.gov/gene/4173
